Phenotype: abnormal agouti pigmentation
Species: Mus musculus
Database: Mouse Genome Informatics, Mammalian Phenotype annotations of single-gene genotypes
Description: amount and distribution of yellow pigment (phaeomelanin) relative to black or brown pigment (eumelanin) is variably increased or decreased compared with a wild-type agouti pattern resulting in a range of coat color from yellow to almost black
Identifier: MP:0012076
Parent terms: is a abnormal coat/hair pigmentation
Child terms with annotated genes: yellow coat color (12); darkened coat color (32)

Genes whose perturbation gives this phenotype (1):
- Pepd (peptidase D): Pepd<dal>/Pepd<dal> PMID:21472842

Further genes annotated to more specific terms (39):
Gena381, Mc1r, Gna11, Mhdadcc2, Oca2, Gs, Atrn, Mut640, Hephl1, Drd2, hubb, Trp53, Eda, Mut778, Ace2, Elovl3, Stol, Mgrn1, Crm, Sox2, Tmem79, Edar, Sik2, Mhdadsk8, Sox18,
Uml, a, Cbl, Sox10, Gnaq, Mitf, Pomc, ao, Reph8, Cux1, gdn, Mut1045, Skc45, Gena40
